GO term: type IV hypersensitivity
Species: Homo sapiens
Database: Gene Ontology annotations
Description: An inflammatory response driven by T cell recognition of processed soluble or cell-associated antigens leading to cytokine release and leukocyte activation.
Identifier: GO:0001806
Synonyms: delayed hypersensitivity response; delayed-type hypersensitivity
Parent terms: is a T cell mediated immunity; is a hypersensitivity
Aspect: biological process
Evidence codes: IEA electronic annotation

Genes annotated directly (1):
- GATA3 (GATA binding protein 3): involved in, IEA
